# GO0035094 response to nicotine

Organism: Mus musculus
Source: miEAA, miRWalk GO mature

microRNAs (24):
mmu-miR-210-3p mmu-miR-340-5p mmu-let-7a-5p mmu-miR-30e-5p mmu-miR-15a-5p mmu-miR-24-3p mmu-miR-122-5p mmu-miR-34a-5p mmu-miR-125b-5p mmu-miR-195a-5p mmu-miR-16-5p mmu-miR-425-5p mmu-miR-449a-5p mmu-miR-34c-5p mmu-miR-503-5p mmu-miR-19b-3p mmu-miR-181a-1-3p mmu-miR-324-3p mmu-miR-9-5p mmu-miR-301b-3p mmu-miR-181a-5p mmu-miR-7b-5p mmu-miR-497a-5p mmu-let-7b-5p
